CHEMBL221486
Homo sapiens, DSigDB

Evidence: Therapeutic Target Database

Inhibitor (4):
ADORA3, ADORA2B, ADORA2A, ADORA1
